Organism: Homo sapiens
Source: Harmonizome dataset WikiPathways Pathways 2014
Set type: pathway

Genes (9):
- EXO1 (exonuclease 1)
- LIG1 (DNA ligase 1)
- MLH1 (mutL homolog 1)
- MSH2 (mutS homolog 2)
- MSH6 (mutS homolog 6)
- PCNA (proliferating cell nuclear antigen)
- POLD1 (DNA polymerase delta 1, catalytic subunit)
- RFC1 (replication factor C subunit 1)
- RPA1 (replication protein A1)

Gene list: Mismatch repair(Homo sapiens)
Link: http://www.wikipathways.org/instance/WP531_r69021
